# decreased birth weight

Organism: Mus musculus (genes given as human orthologs)
Source: Harmonizome dataset MPO Gene-Phenotype Associations
Set type: phenotype
Association: gene-phenotype associations from phenotyping studies of knockout mice
Measurement: association by various assays depending on phenotype

reduction in average weight at birth compared to controls (Mammalian Phenotype Ontology, MP_0009674)

Genes (87):
ABCA12 ABHD5 ADRA2B ADRM1 ALKBH1 ANK1 APEX2 AZIN1 BCL11B BMP7 BRCA2 BUB1 CDO1 CEBPA CHST14 CITED1 CLP1 CYP7A1 DGAT2 DGKD DHCR7 DNAJC6 DNM2 DNMT3B DUSP16
EIF4E2 ELOVL1 ERBB3 ERRFI1 ESR1 ESRRG FREM2 GBA1 GDF5 GGA1 GGA2 GGA3 GHR GLIS3 GNAS GRID2 HELLS HIPK2 HMGA2 HNRNPD HSD17B2 IGF1 IGF1R IGF2 IGF2BP1
IGFBP4 ILF3 IRS1 KDM6A KIF1A KRT16 LIN28A MAPK6 MYC MYCBP2 NCOA6 NEK7 NRDC PAPPA2 PDS5A PEX7 PGF PKDCC PLAGL1 POLB PTP4A2 PYGO2 RRAGA RUNX2 RYR1
SC5D SEC23B SHOX2 SLC34A1 SNRPN SOX11 TCF7L2 TSN USF2 UTF1 WDR48 XIRP2

Link: http://www.informatics.jax.org/searches/Phat.cgi?id=MP:0009674
